Organism: Rattus norvegicus
Source: Gene Ontology annotations
Aspect: molecular function
Evidence codes: IBA biological aspect of ancestor; IDA direct assay; IPI physical interaction

Genes annotated directly (4):
- Crh (corticotropin releasing hormone): enables, IDA PMID:12942143; IPI with RGD:734061 PMID:7477349; IBA
- Gnao1 (G protein subunit alpha o1): enables, IPI with Crhr1 PMID:20548297; IBA
- Gnas (GNAS complex locus): enables, IPI with Crhr1 PMID:20548297
- Ucn (urocortin): enables, IPI with Crhr1 PMID:15049707; IBA

GO term: corticotropin-releasing hormone receptor 1 binding
Binding to a corticotropin-releasing hormone receptor 1 (CRHR1). CRHR1 is the major subtype in the pituitary corticotroph, and mediates the stimulatory actions of corticotropin-releasing hormone on corticotropin hormone secretion. CRHR1 are also located in cortical areas of the brain, cerebellum and limbic system.
Identifier: GO:0051430
Synonyms: CRHR1 binding; type 1 corticotropin releasing factor receptor binding; type 1 corticotropin-releasing factor receptor binding
Parent terms: is a corticotropin-releasing hormone receptor binding
